# ZNF431 (zinc finger protein 431)

Organism: Homo sapiens
Source: ChEA3 tissue library, brain
Content: genes co-expressed with the factor in samples of this tissue

Co-expressed genes (300):
SPN, ZNF793, NIBAN3, ZNF665, ZBTB8B, IKZF3, AMD1P4, TMEM212, GALR1, KCNK6, CYSLTR1, TMEM182, ZC3H11D, CYP1A2, HCAR1, HTN1, CASP2, ZNF506, TRIM72, TCF23, KLRD1, MDM4, TMEM236, ZNF14, RP11-307A17.2,
AL365202.1, C4orf36, RP11-386I23.1, AP002962.1, KIR3DX1, RP11-153M7.3, GGT6, ARID2, MRPL42, SH2D3A, ZBTB35, C5AR2, CA5A, PDE6A, PTGIR, ZNF891, CHD7, RP13-643D4.1, FBXO48, CPLX4, ZNF486, CASP14, SLFN12L, REXO1L1P, FAM227A,
CYP3A5, AC008565.1, PGBD4, EYS, CA5B, RP11-286N22.8, ZNF562, PKD1L2, TCAF2, HNRNPA1P54, F2RL3, RP11-10O17.1, CNKSR3, PARP15, CFAP69, C6orf132, NANOG, LRRC74B, ZNF713, PCBD2, FAM221A, TNFRSF9, NPFFR1, CTCFL, FAM8A6P,
LY9, MYLK3, SAG, PRRG4, ZNF557, MMS22L, SACK1F, AC159540.14, HAMP, ACSM3, LILRA2, GABPB2, POLR2J3, CHST12, MTF2, SLC15A1, ANKRD10, PIAS2, ARHGAP15, ZNF26, SHISAL2A, ZNF716, ASB3, RP11-515E23.1, TRIM73,
SERPINA10, RP5-1000K24.2, CTD-2554C21.2, ACOT11, CRX, CTC-463N11.1, TOR1AIP2, WDPCP, SEC14L6, CRACR2A, ZNF555, ADH4, ZNF883, ZNF8, MARCKSL1P2, SCIN, C16orf54, ZNF556, OCLN, TOGARAM2, CTC-281F24.3, KCNA7, ZNF670-ZNF695, SLC25A45, ABHD18,
TLK1, SRGAP1, IAH1, TMEM213, XKR9, CATSPERB, AC156455.2, CEP95, MZB1, TIGD1, ASZ1, ADGRE2, RNF125, RP11-528A10.2, NUGGC, RASEF, STXBP4, XPNPEP3, HMGB1, NBPF9, NCMAP, USHBP1, STRN3, GRAMD4P3, LDHAL6CP,
ZNF121, NHSL1, SLX4IP, DYNAP, CFAP54, HELB, UGT2A1, TMPRSS11B, PCDHA4, CRLF3, GPR157, TMEM45B, PRDM7, MORC4, MOGAT3, NLRP12, AC073065.3, CCDC122, CYP4F8, INTS6, RP1-76C18.1, TMEM105, MIXL1, TNFAIP8, KCNE4,
GSG1, ZNF814, DELEC1, IL12RB1, AGO3, SRSF3, SPATA6L, CKS2, AICDA, PRDM5, ZNF286A, GCNT3, TPD52L3, CDKAL1, PUS7L, LDLRAD1, POTEC, TMEM40, LRRC57, TRA2A, RDH16, RP11-749H20.3, ADAMTSL3, REL, ACSM2A,
TIMM23B, MTO1, LBR, HTRA4, MARVELD2, ZNF587, SOX11, ZNF66, CLN5, SFT2D2, ZNF462, FAM76A, ZNF397, LINC02898, GSDMA, AL050303.11, MEIOC, TCF4, PLIN5, RP11-551L14.4, NXNL2, KCNMB1, TPH2, ZNF738, EFCAB3,
FMO5, PAN3, SPIB, USP3, GSTO2, CSNK1A1, PHIP, TLCD2, ORC6, TRAPPC3L, ZNF320, ANKS4B, OPHN1, TNRC6B, ITK, RAD52, CEP152, PCDHGA1, MRPS17P1, IYD, NMNAT1, KYNU, DDX18P1, EPB41L4A, KLRK1,
PSPN, ZBTB8A, GTF2IP7, NASP, ZNF674, SLC14A2, RO60, NUP155, ATP8B3, SLC9A4, AKR1B15, CLNK, PTBP2, NUDT19, POGLUT1, GBP4, ANKLE1, RP1-217P22.2, NECTIN4, FZD3, ZNF969P, CLEC7A, DAAM1, RP1-296G17.3, LCOR,
PIGR, ZNF101, RP11-268I9.1, HSD17B2, HERC2P8, OR7D2, RHD, OLA1P3, OR7E126P, ZNF333, INO80D, C2CD4A, ZBTB3, CYB5R5, RP11-229P13.2, PCDHB11, ZNF554, ZNG1C, LMOD3, RANBP17, ALG10B, MPV17L, ALPK1, SREK1, OPRD1
